Organism: Saccharomyces cerevisiae S288C
Source: Saccharomyces Genome Database phenotype annotations

Genes whose perturbation gives this phenotype (11):
- CCT5 (chaperonin-containing T-complex subunit CCT5): null, heterozygous diploid, systematic mutation set PMID:15166135
- DBF4 (protein serine/threonine kinase activating protein DBF4): null, heterozygous diploid, systematic mutation set PMID:15166135
- FKS1 (1,3-beta-D-glucan synthase): null, heterozygous diploid, systematic mutation set PMID:15166135; null, systematic mutation set PMID:15166135
- ILM1 (Ilm1p): null, heterozygous diploid, systematic mutation set PMID:15166135
- NPL3 (mRNA-binding protein NPL3): null, heterozygous diploid, systematic mutation set PMID:15166135
- RCY1 (Rcy1p): null, systematic mutation set PMID:15166135
- RRN6 (Rrn6p): null, heterozygous diploid, systematic mutation set PMID:15166135
- SMI1 (Smi1p): null, heterozygous diploid, systematic mutation set PMID:15166135
- THP1 (Thp1p): null, heterozygous diploid, systematic mutation set PMID:15166135; null, systematic mutation set PMID:15166135
- VMA3 (H(+)-transporting V0 sector ATPase subunit c): null, heterozygous diploid, systematic mutation set PMID:15166135
- ZUO1 (zuotin): null, heterozygous diploid, systematic mutation set PMID:15166135

Phenotype: resistance to chemicals: absent (caspofungin)
Parent terms: is a resistance to chemicals: absent
